Organism: Xenopus laevis
Source: Xenbase phenotype annotations

Genes whose perturbation gives this phenotype (2):
- cav1.S (caveolin 1 S homeolog): morpholino injection PMID:33020520
- cav1.L (caveolin 1 L homeolog): morpholino injection PMID:33020520

Phenotype: abnormal spinal neuron morphology
Any unspecified morphological anomaly of the spinal neuron, such as, for example, abnormal shape or colour.
Identifier: XPO:0102495
Synonyms: abnormal morphology of spinal neuron
